Set: Timothy syndrome ORPHA:65283
Species: Homo sapiens
Database: Enrichr library Orphanet Augmented 2021
Set type: genes associated with a disease
Resource: http://www.orphadata.org/

Genes (101):
ADAM33, ADAMTS2, ADCY5, ADCYAP1R1, AEBP1, AMPH, ARMCX4, ASXL3, C11orf87, C14orf132, CACNA1C, CADM3, CADPS, CD248, CDH11, CDR1, CHRM2, CLIP3, COL1A2, COL5A3, CSDC2, CSMD2, CXCL12, DAAM2, DAB1,
DACT1, DCHS1, DCN, DOK5, DOK6, ELN, ENPP2, FAIM2, FGF7, FIBIN, GALNT15, GDF10, GPRASP1, GRIA3, GSTM2, IGFBP5, IQSEC3, IRAG1, ISLR, ITGA8, JAM2, JAM3, KALRN, KCNA4, KCND3,
LAMA2, LDB2, LMOD1, LSAMP, MAGI2, MAP1A, MAP6, MASP1, METTL24, NAP1L3, NCAM1, NFASC, NRXN2, NTM, NTRK2, OPCML, PAMR1, PDGFRA, PDGFRB, PDZRN3, PLPPR4, PLXNA4, PNMA8B, PODN, PRRX1,
PTPRD, RCAN2, RUNX1T1, SEMA5A, SEMA6D, SERP2, SGCD, SGIP1, SLC22A17, SLC6A1, SLIT3, SPHKAP, SPON1, STMN2, SYNDIG1, SYNE1, SYNPO2, SYT11, TCEAL7, THY1, TMEM132C, TRO, VSTM4, ZNF135, ZNF423,
ZNF521
